Organism: Dictyostelium discoideum
Source: Gene Ontology annotations
Aspect: biological process
Evidence codes: IEA electronic annotation

Genes annotated directly (1):
- lis1 (WD40 repeat-containing protein): involved in, IEA

GO term: microtubule sliding
The movement of one microtubule along another microtubule.
Identifier: GO:0051012
Synonyms: microtubule translocation
Parent terms: is a microtubule-based movement
